Organism: Macaca mulatta
Source: Gene Ontology annotations
Aspect: molecular function
Evidence codes: IEA electronic annotation

Genes annotated directly (1):
- PSAP (prosaposin): enables, IEA

GO term: ganglioside GP1c binding
Binding to ganglioside GP1c.
Identifier: GO:1905577
Parent terms: is a carboxylic acid binding; is a ganglioside binding
